# mitochondrial unfolded protein response

Organism: Schizosaccharomyces pombe
Source: Gene Ontology annotations
Aspect: biological process
Evidence codes: IBA biological aspect of ancestor

The series of molecular signals generated as a consequence of the presence of unfolded proteins in the mitochondrial matrix; results in transcriptional upregulation of nuclear genes encoding mitochondrial stress proteins.

Genes annotated directly (1):
- mcp60 (protein Mcp60): involved in, IBA

Identifier: GO:0034514
Synonyms: mtUPR
Parent terms: is a cellular response to unfolded protein
